Disease: aortic aneurysm
Species: Drosophila melanogaster
Database: Alliance of Genome Resources disease annotations
Description: An aortic disease that is characterized by an enlargement (dilation) of the aorta to greater than 1.5 times normal size.
Identifier: DOID:3627
Synonyms: Aortic Aneurysms; AORTIC DILATATION
Parent terms: is a aortic disease; is a Aneurysm
Child terms with annotated genes: Loeys-Dietz syndrome (3); thoracic aortic aneurysm (18); abdominal aortic aneurysm (28)
Evidence codes: IEA electronic annotation

Associated genes (5):
- CG7497 (uncharacterized protein): marker via orthology, IEA based on PTGER4 (Hsa)
- Klf15 (Kruppel-like factor 15): implicated via orthology, IEA based on Klf15 (Mmu)
- ATP7 (ATP7): implicated via orthology, IEA based on Atp7a (Mmu)
- Spn28Dc (Serpin 28Dc): implicated via orthology, IEA based on Serpine1 (Rno)
- HDAC4 (Histone deacetylase 4): marker via orthology, IEA based on HDAC4 (Hsa)

Further genes annotated to more specific terms (43):
- babo (baboon)
- Dcp-1 (Death caspase-1)
- pug (pugilist)
- E(z) (Enhancer of zeste)
- mfas (midline fasciclin)
- Ance (Angiotensin converting enzyme)
- Act5C (Actin 5C)
- Act79B (Actin 79B)
- Act57B (Actin 57B)
- Bhmt (Betaine-homocysteine S-methyltransferase)
- Ahcy (Adenosylhomocysteinase)
- loh (lonely heart)
- Act42A (Actin 42A)
- cher (cheerio)
- CG17036 (uncharacterized protein)
- Drice (Death related ICE-like caspase)
- Act87E (Actin 87E)
- bsk (basket)
- for (foraging)
- Act88F (Actin 88F)
- Kul (Kuzbanian-like)
- Timp (Tissue inhibitor of metalloproteases)
- Smox (Smad on X)
- CG10621 (uncharacterized protein)
- Acer (Angiotensin-converting enzyme-related)
- Sod2 (Superoxide dismutase 2 (Mn))
- if (inflated)
- Nos (Nitric oxide synthase)
- EcR (Ecdysone receptor)
- Arp53D (Actin-related protein 53D)
- CG14882 (uncharacterized protein)
- Ts (Thymidylate synthase)
- CG14694 (uncharacterized protein)
- Decay (Death executioner caspase related to Apopain/Yama)
- zip (zipper)
- Tace (tace)
- ORMDL (Orosomucoid 1-like)
- CG6574 (uncharacterized protein)
- kuz (kuzbanian)
- raskol (raskol)
- Ho (Heme oxygenase)
- Mmp2 (Matrix metalloproteinase 2)
- CG7560 (uncharacterized protein)
